Disease: auroneurodental syndrome
Species: Rattus norvegicus
Database: Rat Genome Database disease ontology annotations
Description: A syndrome characterized by progressive high-frequency sensorineural hearing loss, mild proximal and axial muscle weakness, and dental anomalies that has material basis in homozygous mutation in the NAA80 gene on chromosome 3p21.
Identifier: DOID:0070846
Synonyms: ANDS
Parent terms: is a autosomal recessive disease; is a syndrome; is a Muscle Weakness; is a High-Frequency Hearing Loss; is a Tooth Abnormalities
Evidence codes: ISO sequence orthology

Genes annotated directly (1):
- Naa80 (N(alpha)-acetyltransferase 80, NatH catalytic subunit): ISO from OMIM
